Set: mitoquinone
Species: Homo sapiens
Database: Harmonizome dataset CTD Gene-Chemical Interactions
Link: http://ctdbase.org/detail.go?type=chem&acc=C429014
Set type: chemical
Association: gene-chemical associations by manual literature curation
Measurement: association by literature curation

Genes (7):
CASP8 IER3 AKT1 CASP3 NFATC3 COX5A MT-CO2
